# Tpc-ic, Kidney

Organism: Homo sapiens
Source: singleCellBase
Tissue: Kidney

Markers, PMID 32107344 (2):
- ATP6V0D2 (ATPase H+ transporting V0 subunit d2)
- GALB1

Papers: Single cell transcriptomics identifies focal segmental glomerulosclerosis remission endothelial biomarker
